TIGD2 (tigger transposable element derived 2)
Homo sapiens, ChEA3 tissue library, breast

Content: genes co-expressed with the factor in samples of this tissue

Co-expressed genes (300):
RRAS2, ABCE1, SINHCAF, CHAC2, LIN9, DUXAP8, BRMS1L, TXNDC9, PI4K2B, ALKBH8, NUP54, BTBD10, NUDCD1, FBXO28, ASNSD1, AASDHPPT, TAF1B, SMIM13, CEBPZ, ETF1, DCUN1D5, NIPA2, NPM1, NUP58, MCMBP,
CHML, NDC1, DLAT, YWHAQ, COPB1, RLIG1, MMADHC, ZBED8L, TFAM, METAP1, DNAAF2, ANKRD13C, GLMN, SRPK1, CCT8, SNAP23P1, MAD2L1, ZXDB, GRSF1, CCNA2, LRRC40, PLK4, B3GLCT, MTMR6, ZNF670,
NANP, IPO7, PRMT3, GMNN, FASTKD3, HMGN4, PAQR3, NOC3L, SMARCAD1, CENPA, POLR2B, NSUN2, GOT1, NUP153, PGM2, G3BP1, TSLIG2, ZMYM1, CENPI, POLR3B, RARS1, SLC35F2, FBXO34, RP11-163O19.8, PPA1,
NCAPG, IGKV1OR-2, GLRX2, AFG3L2, NFXL1, FAM27B, RWDD4, CEP55, UBLCP1, WASHC4, AL022067.1, TRMT11, CENPQ, GTF2H1, EXOC8, GLO1, ERCC6L, ARHGAP11A, MIOS, CDCA7L, CCT4, TCP1, PPIL1, PALS1, ZNF184,
PPP4R1, LRPPRC, BBS7, DHX15, ZNF146, TARS1, COMMD8, AP5M1, SDHD, BUB1B, ERCC8, SLC25A3, PTPN11, CUL2, KNSTRN, OXSR1, ZFR, UBQLN1, HSPA14, ABRAXAS2, GPN1, BUB1, FASTKD2, MED21, ADSS2,
RNASE9, ZNF112, ZNHIT1P1, CDK1, ZUP1, DLGAP5, VDAC1, DDX21, PPP1CC, BORA, COX10, CSE1L, AIMP2, HSPD1, GLRX3, CUL5, MRPL1, DEPDC1, WDR43, SLC25A32, MED30, PSMA1, SAMTOR, TFB2M, C4orf46,
MRPS10, PPAT, NOL10, CHUK, DESI2, MSANTD4, HCFC2, TRMT61B, NUSAP1, TMEM184C, IMMT, DDX50, PSMD2, HNRNPA1P51, CCDC134, FEZF1, LBR, TSEN15, TIPRL, SLC25A46, FH, SLBP, LRR1, SMIM15, PVR,
ZBED8, OXSM, ENOPH1, SELENOI, SPCS3, MRPL39, SLC36A4, KIF2C, COPS2, RP11-565J7.1, G3BP2, DIAPH3, MRPL19, NDUFV2P1, SGMS2, PSMD14, UBE2E1, TJP2, CTPS1, LRRC42, KIF23, CACYBP, EPRS1, KLHL10, CTD-2116N17.1,
DUSP12, AJUBA, TFDP1, YES1, CLINT1, HSPE1-MOB4, SPRTN, MBLAC2, ZW10, DEPDC1B, VPS35, TTC4, TTC27, CAB39, BTF3L4P2, EIF3M, EIF5, TBC1D31, CACNG7, TAF1A, YOD1, RBM12, TRMT10C, RAD18, XRCC4,
H2AZ1, OBI1, HYLS1, NCKAP1, NAA50, MTIF2, EIF4A1, METTL4, MRPL13, PDSS1, DEK, NIP7, TRMT10A, FOXQ1, DUS2, MELK, TIMM17A, YRDC, ADK, ANLN, DHX9, OIP5, STIL, RAD51AP1, MDH1,
PAK1IP1, RP11-19N8.2, IARS1, NCAPH, TNPO1, RP11-69L16.6, METTL18, SOCS4, CYCS, SACK1D, CIP2A, RRM2, UGT1A2P, ACTR3, GART, PCNA, GPN3, WRAP53, TUBBP1, TTK, UCHL3, PITX2, TSLIG3A, LARP4, ZZZ3,
NUDT15, WDCP, CDC20, ETAA1, ZNF770, CD2AP, OTUD4, PPP2CA, RPL12P10, NPM1P17, NUF2, MET, ULBP3, SDAD1, AGFG1, PRKCI, ZXDA, FBXO8, PELO, BCCIP, ANAPC10, MAP2K4P1, MAIP1, C1QBP, SRFBP1
